microRNA set: TMOD4
Species: Homo sapiens
Database: miEAA, miRTarBase mature

microRNAs (1):
- hsa-miR-335-5p
